Organism: Drosophila melanogaster
Source: Alliance of Genome Resources disease annotations
Evidence codes: IEA electronic annotation

Associated genes (1):
- Galphas (G protein alpha subunit s): implicated via orthology, IEA based on GNAS (Hsa), Gnas (Mmu), gnas (Dre)

Disease: pseudohypoparathyroidism type 1A
A pseudohypoparathyroidism that characterized by shortening and widening of long bones located in the hand or located in the foot along with short stature, obesity, rounded face, and lack of responsiveness to parathyroid hormone that has material basis in a mutation resulting in loss of function of the Gs-alpha isoform of the GNAS gene on the maternal allele. This results in expression of the Gs-alpha protein only from the paternal allele.
Identifier: DOID:0080053
Synonyms: Albright's hereditary osteodystrophy; Albright hereditary osteodystrophy; Albright hereditary osteodystrophy with multiple hormone resistance; PHP1A; PHP IA; pseudohypoparathyroidism 1A
Parent terms: is a pseudohypoparathyroidism
